Organism: Saccharomyces cerevisiae S288C
Source: Gene Ontology annotations
Aspect: biological process
Evidence codes: IGI genetic interaction; IMP mutant phenotype

Genes annotated directly (1):
- MSD1 (aspartate--tRNA ligase MSD1): involved in, IGI with tD(GUC)Q PMID:10710420; IMP PMID:2668951

GO term: mitochondrial aspartyl-tRNA aminoacylation
The process of coupling aspartate to aspartyl-tRNA in a mitochondrion, catalyzed by aspartyl-tRNA synthetase. In tRNA aminoacylation, the amino acid is first activated by linkage to AMP and then transferred to either the 2'- or the 3'-hydroxyl group of the 3'-adenosine residue of the tRNA.
Identifier: GO:0070146
Parent terms: is a aspartyl-tRNA aminoacylation; is a tRNA aminoacylation for mitochondrial protein translation
